Rhinopithecus avunculus: curated Gene Ontology annotations
Source: UniProt-GOA
Evidence codes: ISS sequence or structural similarity

C-C chemokine receptor activity (molecular function, GO:0016493)
- CCR5 (C-C chemokine receptor type 5): enables, ISS

RNA nuclease activity (molecular function, GO:0004540)
- ANG (Angiogenin): enables, ISS

actin binding (molecular function, GO:0003779)
- ANG: enables, ISS

copper ion binding (molecular function, GO:0005507)
- ANG: enables, ISS

heparin binding (molecular function, GO:0008201)
- ANG: enables, ISS

protein homodimerization activity (molecular function, GO:0042803)
- ANG: enables, ISS

signaling receptor binding (molecular function, GO:0005102)
- ANG: enables, ISS

tRNA-specific ribonuclease activity (molecular function, GO:0004549)
- ANG: enables, ISS

actin filament polymerization (biological process, GO:0030041)
- ANG: involved in, ISS

angiogenesis (biological process, GO:0001525)
- ANG: involved in, ISS

cytoplasmic stress granule assembly (biological process, GO:0034063)
- ANG: involved in, ISS

hematopoietic stem cell proliferation (biological process, GO:0071425)
- ANG: involved in, ISS

negative regulation of apoptotic process (biological process, GO:0043066)
- ANG: involved in, ISS

negative regulation of smooth muscle cell proliferation (biological process, GO:0048662)
- ANG: involved in, ISS

negative regulation of translation in response to stress (biological process, GO:0032055)
- ANG: involved in, ISS

positive regulation of endothelial cell proliferation (biological process, GO:0001938)
- ANG: involved in, ISS

positive regulation of protein secretion (biological process, GO:0050714)
- ANG: involved in, ISS

rRNA transcription (biological process, GO:0009303)
- ANG: involved in, ISS

response to hypoxia (biological process, GO:0001666)
- ANG: involved in, ISS

signaling (biological process, GO:0023052)
- ANG: involved in, ISS

angiogenin-PRI complex (cellular component, GO:0032311)
- ANG: part of, ISS

basement membrane (cellular component, GO:0005604)
- ANG: located in, ISS

cytoplasm (cellular component, GO:0005737)
- ANG: is active in, ISS

endocytic vesicle (cellular component, GO:0030139)
- ANG: located in, ISS

external side of plasma membrane (cellular component, GO:0009897)
- CCR5: located in, ISS

extracellular region (cellular component, GO:0005576)
- ANG: located in, ISS

nucleolus (cellular component, GO:0005730)
- ANG: located in, ISS

nucleus (cellular component, GO:0005634)
- ANG: located in, ISS; is active in, ISS

plasma membrane (cellular component, GO:0005886)
- CCR5: located in, ISS
